microRNA set: UGGGACA
Species: Homo sapiens
Database: miEAA, miRBase Seed family mature

microRNAs (2):
- hsa-miR-1302
- hsa-miR-4298
